Biliary Cirrhosis
Homo sapiens, Harmonizome dataset DisGeNET Gene-Disease Associations

liver damage to parenchymal cells due to obstruction of bile flow in the bile ducts (Mammalian Phenotype Ontology, MP_0003256)

Link: https://www.disgenet.org/browser/0/1/0/C0023892
Set type: disease
Association: gene-disease associations curated from genetic association studies
Measurement: genetic association by data aggregation from genome-wide association and other genetic association studies

Genes (129):
ABCB4, ABCC2, ABCC4, ABCG2, ACE, ACE2, AGT, ALB, ALPP, AQP4, ATM, BMI1, CAV1, CAV2, CCL5, CCN2, CD27, CD3D, CD80, CDH5, CDKN1A, CFTR, CLCA4, CLEC16A, COL1A1,
CPEB1, CTLA4, CXCL10, CXCL9, CXCR3, CXCR5, CYGB, DAG1, DBT, DCDC2, DCTN4, DENND1B, DLAT, EDN1, EIF4E, ELF1, ELMO1, ENTPD2, ESR1, FBXL20, FCGR2A, FN1, GHRL, GNLY, GOT1,
GSTP1, HAMP, HGF, HHIP, HIF1A, HLA-DRB1, HMOX1, ICAM1, ICAM3, IDO1, IGFBP1, IKZF3, IL12A, IL12B, IL12RB1, IL12RB2, IL4, IL7R, IRF5, ITGAL, JAK2, KEAP1, KRT7, LBR, LEP,
LOX, LOXL2, MAP3K14, MAPK14, MAS1, MMEL1, MMP13, MMP2, MMP3, MMP9, NAB1, NFE2L2, NFKB1, NOS2, NOS3, NPHP3, NSA2, NUP210, PDE5A, PDHX, PLCL2, POU2AF1, PPARG, PPARGC1A, PTPN22,
RAD51B, RELA, REN, RPS6KA4, RPS6KB1, SERPINA1, SLC4A2, SLC51A, SLC51B, SLCO1C1, SPIB, STAT3, STAT4, STX1A, TFF3, TGFB1, TGFBR2, TIMMDC1, TLR4, TNFRSF1A, TNFSF10, TNFSF15, TNPO3, TRPV1, TSBP1,
TYK2, UBD, VEGFA, WDR35
